# hyaloid vascular plexus regression

Organism: Mus musculus
Source: Gene Ontology annotations
Aspect: biological process
Evidence codes: IDA direct assay; IMP mutant phenotype

The developmental process in which the hyaloid vascular plexus is destroyed as a part of its normal progression.

Genes annotated directly (8):
- Drd2 (dopamine receptor D2): involved in, IMP PMID:30936473
- Flt1 (FMS-like tyrosine kinase 1): involved in, IMP PMID:30936473
- Ninj1 (ninjurin 1): acts upstream of or within, IMP PMID:19557008
- Opn4 (opsin 4 (melanopsin)): involved in, IMP PMID:30936473
- Opn5 (opsin 5): involved in, IMP PMID:30936473
- Slc17a6 (solute carrier family 17 (sodium-dependent inorganic phosphate cotransporter), member 6): involved in, IMP PMID:30936473
- Slc6a3 (solute carrier family 6 (neurotransmitter transporter, dopamine), member 3): involved in, IDA PMID:30936473
- Th (tyrosine hydroxylase): involved in, IMP PMID:30936473

Identifier: GO:1990384
Parent terms: is a anatomical structure regression; part of camera-type eye development
